Organism: Rattus norvegicus
Source: Reactome, Enrichment Map gene sets
Note: members projected from human orthologs

Genes (18):
Cd14, Ikbke, Irf3, Irf7, Ly96, Optn, Ptpn11, Rps27a, Sarm1, Tank, Tbk1, Ticam1, Ticam2, Tlr4, Traf3, Ubb, Ubbl1, Ubc

Pathway: Activation of IRF3, IRF7 mediated by TBK1, IKKε (IKBKE)
Identifier: R-RNO-936964.1
